Pathway: Vincristine Action Pathway
Species: Mus musculus
Database: SMPDB, Enrichment Map gene sets
Identifier: SMP0000437
Note: members projected from human orthologs

Genes (9):
Abcc3, Tuba1b, Trp53, Abcc2, Abcb1a, Abcc1, Abcc10, Cdkn1a, Tubb1
